Eliprodil
Homo sapiens, DSigDB

Evidence: PubChem bioassay activity

Targets (3):
- CYP3A4 (cytochrome P450 family 3 subfamily A member 4): Potency 3.9811 uM
- HSPB1 (heat shock protein family B (small) member 1): Ratio Potency (uM) 33.4889 uM
- KCNH2 (potassium voltage-gated channel subfamily H member 2): Potency 0.0178 uM
